Kinase: MAPK9 (mitogen-activated protein kinase 9)
Species: Homo sapiens
Database: KEA3, HIPPIE library
Content: binding partners from HIPPIE

Interacting proteins (144):
- PRKCZ (protein kinase C zeta)
- STAT3 (signal transducer and activator of transcription 3)
- TRIM25 (tripartite motif containing 25)
- PPM1A (protein phosphatase, Mg2+/Mn2+ dependent 1A)
- MAP3K7 (mitogen-activated protein kinase kinase kinase 7)
- RHPN1 (rhophilin Rho GTPase binding protein 1)
- MAP3K10 (mitogen-activated protein kinase kinase kinase 10)
- DUSP6 (dual specificity phosphatase 6)
- BCL2L11 (BCL2 like 11)
- MAPKAPK5 (MAPK activated protein kinase 5)
- PTPN7 (protein tyrosine phosphatase non-receptor type 7)
- HOXC10 (homeobox C10)
- CSNK1E (casein kinase 1 epsilon)
- LMAN2 (lectin, mannose binding 2)
- NFATC2 (nuclear factor of activated T cells 2)
- DUSP5 (dual specificity phosphatase 5)
- H1-5 (H1.5 linker histone, cluster member)
- PTPN5 (protein tyrosine phosphatase non-receptor type 5)
- EFHC2 (EF-hand domain containing 2)
- MAPK8IP2 (mitogen-activated protein kinase 8 interacting protein 2)
- PPP2CB (protein phosphatase 2 catalytic subunit beta)
- BCL2L1 (BCL2 like 1)
- HSPA8 (heat shock protein family A (Hsp70) member 8)
- TRAF6 (TNF receptor associated factor 6)
- MAPK8 (mitogen-activated protein kinase 8)
- CDT1 (chromatin licensing and DNA replication factor 1)
- STIL (STIL centriolar assembly protein)
- MAPK8IP1 (mitogen-activated protein kinase 8 interacting protein 1)
- JDP2 (Jun dimerization protein 2)
- DHX33 (DEAH-box helicase 33)
- VSIG8 (V-set and immunoglobulin domain containing 8)
- CD40 (CD40 molecule)
- WDR62 (WD repeat domain 62)
- SMAD2 (SMAD family member 2)
- TOB1 (transducer of ERBB2, 1)
- XPO7 (exportin 7)
- DSG4 (desmoglein 4)
- PPP2CA (protein phosphatase 2 catalytic subunit alpha)
- JUNB (JunB proto-oncogene, AP-1 transcription factor subunit)
- DTX3 (deltex E3 ubiquitin ligase 3)
- ACP5 (acid phosphatase 5, tartrate resistant)
- MAPKBP1 (mitogen-activated protein kinase binding protein 1)
- JAK3 (Janus kinase 3)
- SF3B4 (splicing factor 3b subunit 4)
- SH3BP5 (SH3 domain binding protein 5)
- CCDC33 (coiled-coil domain containing 33)
- PRKDC (protein kinase, DNA-activated, catalytic subunit)
- ARRB2 (arrestin beta 2)
- SMAD3 (SMAD family member 3)
- RNF123 (ring finger protein 123)
- DUS1L (dihydrouridine synthase 1 like)
- AHI1 (Abelson helper integration site 1)
- PRKD1 (protein kinase D1)
- CCDC120 (coiled-coil domain containing 120)
- ELK1 (ETS transcription factor ELK1)
- MAPK8IP3 (mitogen-activated protein kinase 8 interacting protein 3)
- STK25 (serine/threonine kinase 25)
- JUN (Jun proto-oncogene, AP-1 transcription factor subunit)
- FBXO7 (F-box protein 7)
- TRAF2 (TNF receptor associated factor 2)
- HSF1 (heat shock transcription factor 1)
- MAP3K1 (mitogen-activated protein kinase kinase kinase 1)
- ELK3 (ETS transcription factor ELK3)
- LNX2 (ligand of numb-protein X 2)
- MACF1 (microtubule actin crosslinking factor 1)
- XPNPEP1 (X-prolyl aminopeptidase 1)
- DUSP10 (dual specificity phosphatase 10)
- SERPINB5 (serpin family B member 5)
- NCSTN (nicastrin)
- DUSP7 (dual specificity phosphatase 7)
- NCF1 (neutrophil cytosolic factor 1)
- LRRC15 (leucine rich repeat containing 15)
- TUSC2 (tumor suppressor 2, mitochondrial calcium regulator)
- TULP3 (TUB like protein 3)
- ITSN1 (intersectin 1)
- DUSP19 (dual specificity phosphatase 19)
- PKP3 (plakophilin 3)
- MAP2K4 (mitogen-activated protein kinase kinase 4)
- CDC25C (cell division cycle 25C)
- BCL10 (BCL10 immune signaling adaptor)
- ATF2 (activating transcription factor 2)
- SEC13 (SEC13 homolog, nuclear pore and COPII component)
- NFE2L2 (NFE2 like bZIP transcription factor 2)
- TP53 (tumor protein p53)
- PKN1 (protein kinase N1)
- RPS6KB1 (ribosomal protein S6 kinase B1)
- HMGCS1 (3-hydroxy-3-methylglutaryl-CoA synthase 1)
- LNX1 (ligand of numb-protein X 1)
- LRRC56 (leucine rich repeat containing 56)
- EGFR (epidermal growth factor receptor)
- C5orf24 (chromosome 5 open reading frame 24)
- MEOX1 (mesenchyme homeobox 1)
- PRKCQ (protein kinase C theta)
- JUND (JunD proto-oncogene, AP-1 transcription factor subunit)
- BAZ1B (bromodomain adjacent to zinc finger domain 1B)
- CDC42 (cell division cycle 42)
- STK26 (serine/threonine kinase 26)
- CTNNB1 (catenin beta 1)
- RB1 (RB transcriptional corepressor 1)
- IRS1 (insulin receptor substrate 1)
- NFATC3 (nuclear factor of activated T cells 3)
- CARD9 (caspase recruitment domain family member 9)
- ATF7 (activating transcription factor 7)
- ZNF414 (zinc finger protein 414)
- DUS3L (dihydrouridine synthase 3 like)
- JAK1 (Janus kinase 1)
- FOS (Fos proto-oncogene, AP-1 transcription factor subunit)
- SSU72 (SSU72 homolog, RNA polymerase II CTD phosphatase)
- C1orf94 (chromosome 1 open reading frame 94)
- RASL10B (RAS like family 10 member B)
- PTPRR (protein tyrosine phosphatase receptor type R)
- HDAC1 (histone deacetylase 1)
- ZFTRAF1 (zinc finger TRAF-type and ring finger containing 1)
- MFN2 (mitofusin 2)
- SHMT1 (serine hydroxymethyltransferase 1)
- CDC25B (cell division cycle 25B)
- WNT7A (Wnt family member 7A)
- ZBTB25 (zinc finger and BTB domain containing 25)
- SCLT1 (sodium channel and clathrin linker 1)
- CTBP1 (C-terminal binding protein 1)
- CEP44 (centrosomal protein 44)
- HDAC9 (histone deacetylase 9)
- ARRB1 (arrestin beta 1)
- PARP12 (poly(ADP-ribose) polymerase family member 12)
- EEF2K (eukaryotic elongation factor 2 kinase)
- AKT1 (AKT serine/threonine kinase 1)
- DUSP9 (dual specificity phosphatase 9)
- CLU (clusterin)
- DUS2 (dihydrouridine synthase 2)
- GRB2 (growth factor receptor bound protein 2)
- FTH1 (ferritin heavy chain 1)
- MAP2K7 (mitogen-activated protein kinase kinase 7)
- MAPK10 (mitogen-activated protein kinase 10)
- TEX11 (testis expressed 11)
- CRK (CRK proto-oncogene, adaptor protein)
- L3MBTL3 (L3MBTL histone methyl-lysine binding protein 3)
- LAMA1 (laminin subunit alpha 1)
- DUSP22 (dual specificity phosphatase 22)
- NT5C3A (5'-nucleotidase, cytosolic IIIA)
- DUS4L (dihydrouridine synthase 4 like)
- CASP3 (caspase 3)
- MAPK9 (mitogen-activated protein kinase 9)
- PIK3R1 (phosphoinositide-3-kinase regulatory subunit 1)
- IRF3 (interferon regulatory factor 3)
